Organism: Homo sapiens
Source: Harmonizome dataset Pathway Commons Protein-Protein Interactions
Set type: interacting protein
Association: protein-protein associations from low-throughput or high-throughput protein-protein interaction data
Measurement: association by data aggregation

Genes (215):
ACTR2, UPF1, HNRNPM, HNRNPA1L2, PELP1, RPLP0, RSL1D1, NAT10, TF, HNRNPA1, ACTB, HDAC1, LACTB, RPL23A, UTP3, LUC7L3, FUS, GLYR1, DNAH2, PPP1CA, EWSR1, TOP2A, HSPD1, RPN1, RPL8,
DEK, HDAC2, TBL2, U2AF2, HNRNPR, MYH14, SUPT16H, RPL13A, DKC1, RPS8, MYO1B, DDX3X, BCLAF1, RBM28, INTS1, RPL6, RPL15, DDX50, RPL24, TRIP12, ILF2, MKI67, RBM14, MYH9, FTSJ3,
YTHDF2, RUVBL1, MIDEAS, ATAD3A, RBMX, LUZP2, RBBP7, RPL10A, ATP9A, RPL14, RPS4X, GNL3, G3BP2, RPS3, SPTAN1, G3BP1, LARP1, TRAF6, DDX5, RPS12, RPS20, RPS24, RPL13, RPL11, TOP2B,
MYBBP1A, HSPA1B, NOP2, RPS26, CAPZB, UBB, RPL27A, SLC25A5, ILF3, SRPK2, SNRPD1, AHNAK, RBBP4, STAU1, RPS9, HSPA8, FMR1, SRSF6, GNB4, GNL2, UBTF, UBC, DDX17, HNRNPA3, HNRNPF,
DHX30, NUMA1, LARP4, TCOF1, RPS3A, EP400, GSN, SRSF2, DDX18, DBN1, TFRC, THRAP3, MYL6, NPM1, HNRNPA0, POP1, RPS14, RPS13, ACTN1, GOLGA2, GNB2, LYAR, SRRM2, HSPA9, DDX21,
CLTC, RPL19, UBAP2L, YBX3, SHOC2, FLNB, SRSF1, AP2M1, RPL5, JUP, RBM39, DDX54, RPN2, MRPS9, RPL18, RPL37A, PARP1, NUCLEOLIN, HNRNPA2B1, IQGAP1, RNF2, HACD3, DHX15, PABPC1, HSPA5,
RPL3, UNC45A, GNB1, SPTBN1, RPSA, RPL22, RPL7, ATP5F1B, NOP56, HNRNPK, GTPBP4, EIF4G1, EFTUD2, RPL17, ACTC1, MYO1C, HNRNPUL1, ALKBH7, SRSF7, DDX27, DECR1, SRRM1, TOP1, NOP58, MTDH,
DNAJB11, CAPRIN1, ARSB, WDR36, RPL18A, RRP12, FLNA, ACTR3, MYO6, RPS2, PRP4K, EIF4A1, PGAM5, SCYL2, PRKDC, RPL36A, SRPK1, HNRNPD, RPS15A, RPS23, RUVBL2, EPB41L5, PSIP1, RPS16, CHD4,
HNRNPU, RPL7A, AKAP8, RPL10, NUP153, AIFM1, RPL36, YBX1, ESR1, EIF4G3, RPL4, RPS6, HNRNPAB, RPL36AL, DHX9

Gene set: BRI3BP
BRI3 binding protein.  (NCBI Entrez Gene Database, 140707)
Link: http://www.ncbi.nlm.nih.gov/gene/140707
